Organism: Canis lupus familiaris
Source: Gene Ontology annotations
Aspect: cellular component
Further genes annotated only to more specific terms: 657
Evidence codes: IBA biological aspect of ancestor; IEA electronic annotation; ISS sequence or structural similarity

Genes annotated directly (1):
- RAPGEF2 (Rap guanine nucleotide exchange factor 2): located in, ISS

Genes annotated directly: located in, ISS; IEA (4):
RAC1, DLG1, DAG1, HCRT

Genes annotated directly: is active in, IEA (99):
ABLIM3, ACTBL2, ACTC1, AP1G2, AP2B1, ARPC1A, ARPC5L, BRINP1, CA10, CAPRIN1, CDH10, CDH11, CHRNA2, CHRNB2, CLU, CORO1A, CPNE4, CPNE7, CRELD1, DMTN, DPYSL5, EEF2, EIF2S1, EIF2S2, EIF3B,
EIF3F, EIF3I, EIF5, EIF5B, ELFN2, FAM171B, FBXL20, FGA, FGB, FZD4, GABRB3, GNAT2, GNB2, GNB4, GNG13, GNG3, GPR37, GRID1, HNRNPF, HNRNPL, HNRNPLL, HNRNPUL1, HNRNPUL2, IL1RAP, LOC106558887,
LRIT1, MLF2, NPTX2, NTN1, NUDT3, NUFIP1, NWD2, NXPH4, OGT, PAK5, PDE10A, PLXNA1, PPFIA3, PPFIA4, PPP2CA, PPP2R1B, PRKAR1A, PRKAR1B, QKI, RELB, RPL13, RPL13A, RPL15, RPL19, RPL22,
RPL24, RPL27, RPL28, RPL7A, RPS16, RPS2, RPS21, RPS25, RPS27A, RPS28, RPS3, RPS4X, SLC18A1, SLC2A1, SLC3A2, SLC6A11, SLC6A7, SNX14, TAGLN3, TDRD1, VCP, WASF2, WDR1, WNT3A

Genes annotated directly: located in, IEA (228):
A0A8I3NAA7, A0A8I3NJ68, A0A8I3NNM4, A0A8I3NW76, A0A8I3P9Q7, ACHE, ADORA2A, ADRB3, ANXA9, APBB1, ARL8B, ARPC2, ARR3, BSN, C1QB, C1QC, C22orf39, CACNA1B, CACNA1E, CACNB4, CADM2, CADPS, CADPS2, CALB1, CALB2,
CAMK2A, CAMK2N2, CAMKV, CAPN5, CASK, CBLN4, CEP89, CHAT, CHN2, CHRM2, CHRNB1, CNR2, CPEB1, CPEB2, CPLX1, CPLX3, CPLX4, CRH, CRHBP, CRKL, CSPG5, CTBP2, DARS1, DENND1A, DLGAP3,
DLGAP4, DNM1, DOC2A, DOK7, DRD3, DSCAM, DSCAML1, DTNA, DTNB, DVL1, DYTN, EMB, ENAH, EPS8, F2R, FARP1, FMR1, GABRB2, GAD1, GAD2, GAP43, GLRA1, GNA11, GNAQ, GOPC,
GRID2, GRID2IP, GRIK2, GRIN2A, GRIN2D, GRIN3A, GSG1L, HIP1, HRH1, HRH2, HTR1A, HTR1D, HTR1E, HTR1F, HTR2B, HTR2C, HTR4, HTR5A, HTR6, HTR7, IGSF9, ITGA3, ITGA5, KCMF1, KCNA2,
KCNAB2, KCNB1, KIF1A, KIF1B, LAMB2, LGI1, LOC102154767, LOC106560021, LOC119867035, LRFN2, LRRK2, LY6E, LY6G6D, LY6H, LYPD1, MACO1, MAGI2, MAP1A, MAPK8IP1, MUSK, MX1, MYO5B, MYO5C, MYO7A, MYO9A,
MYRIP, NETO2, NLGN1, NLGN2, NLGN3, NLGN4X, NOS1, NPR2, NR3C1, OLFM1, OLFM2, OLFM3, OPHN1, PACSIN1, PDLIM4, PDZRN3, PHACTR1, PI4K2A, PICK1, PLAA, PMCH, PPP1R9A, PPP1R9B, PRKCG, PRSS12,
PSCA, PTPRC, PTPRS, PVALB, RAPSN, RASGRP2, RGS10, RIC3, RIMBP2, RIMS1, RIMS2, RIMS3, RIMS4, RPH3AL, RPS6KB1, RTN4, SAMD4A, SARM1, SCAMP1, SCGN, SEMA4B, SH3KBP1, SHISA9, SLC12A4, SLC12A6,
SLC12A7, SLC17A6, SLC17A7, SLC17A8, SLC30A3, SLC6A5, SLC8A1, SLC8A2, SLC8A3, SLC9A5, SLC9A6, SMARCC1, SMARCC2, SNAP23, SNAP25, SNAP47, SNCA, SNTA1, SORBS2, SORCS2, SPHK1, SPTB, SRGAP3, SRPX2, STON1,
STON2, STX1A, STX4, SYN2, SYN3, SYNGR3, SYP, SYT10, SYT3, SYT6, SYT7, TOR1A, TSC2, UNC13A, UNC13B, USP14, VAMP1, VAMP2, VAMP3, VAMP7, VCAN, VGF, VPS54, VWC2, VWC2L,
WASF1, WHRN, ZDHHC5

Genes annotated directly: is active in, IBA (27):
A0A8I3RZY4, ACTG1, ACTL8, C1QL2, C1QL3, C1QL4, C1QTNF3, CDH16, CNIH2, CNIH3, CNTN2, CNTN6, CNTNAP2, CNTNAP3, CNTNAP4, CNTNAP5, CYFIP2, DMD, ELMOD1, GRIN1, KIDINS220, LAMA4, LIN7A, LIN7B, LIN7C,
PCDH8, TIAM2

Genes annotated directly: is active in, IBA; IEA | located in, IEA (5):
CBLN2 GPC1 GPC4 GPC6 HAPLN1

Genes annotated directly: is active in, IBA | located in, IEA (51):
HRH4, NCAN, SYT11, HRH3, SYT4, MAP1B, C1QA, DOC2B, SLC5A7, GIT2, ZMYND19, GIT1, CBLN3, QTRT1, RPH3A, CHRM1, CADM1, FBXO45, ACAN, CHRM5, GPC2, FAM107A, DNM3, ITGB3, ADORA3,
CPEB4, SNTB2, PTCHD1, CHRM3, SDK1, ITGB1, KCNA1, ADORA1, HAPLN2, BCAN, MAP1S, BEGAIN, SYAP1, CPEB3, SLC6A4, PTPRN, PLCXD3, HAPLN4, A0A8I3NAH0, AGRN, MX2, EXOC4, SDK2, SPG11, CHRM4,
SNTB1

Genes annotated directly: is active in, IEA | located in, IEA (4):
- CBLN1 (cerebellin 1 precursor)
- LRP4 (LDL receptor related protein 4)
- MPDZ (multiple PDZ domain crumbs cell polarity complex component)
- SLC1A1 (solute carrier family 1 member 1)

Genes annotated directly: located in, IEA; ISS (4):
DNMBP, CTNNB1, PSEN1, SYN1

GO term: synapse
The junction between an axon of one neuron and a dendrite of another neuron, a muscle fiber or a glial cell. As the axon approaches the synapse it enlarges into a specialized structure, the presynaptic terminal bouton, which contains mitochondria and synaptic vesicles. At the tip of the terminal bouton is the presynaptic membrane; facing it, and separated from it by a minute cleft (the synaptic cleft) is a specialized area of membrane on the receiving cell, known as the postsynaptic membrane. In response to the arrival of nerve impulses, the presynaptic terminal bouton secretes molecules of neurotransmitters into the synaptic cleft. These diffuse across the cleft and transmit the signal to the postsynaptic membrane.
Identifier: GO:0045202
Synonyms: synaptic junction
Parent terms: is a cell junction
Child terms with annotated genes: neuromuscular junction (51); excitatory synapse (26); inhibitory synapse (7); synaptic membrane (297); ribbon synapse (10); Schaffer collateral - CA1 synapse (44); glycinergic synapse (6); dopaminergic synapse (9); presynapse (388); postsynapse (480); glutamatergic synapse (275); cholinergic synapse (8); GABA-ergic synapse (58); neuron to neuron synapse (230); serotonergic synapse (1); perforant pathway to dendrate granule cell synapse (1)
